Organism: Homo sapiens
Source: LncTarD

Negatively regulated targets (2):
- CDKN1C (cyclin dependent kinase inhibitor 1C): Colorectal cancer, histone modification, cancer progression(+); PMID 29734178
- KLF2 (KLF transcription factor 2): Colorectal cancer, histone modification, cancer progression(+); PMID 29734178

Targets, other relation (1):
- EZH2 (enhancer of zeste 2 polycomb repressive complex 2 subunit): Colorectal cancer, interact with protein, cancer progression(+); PMID 29734178

Regulator (lncRNA or gene): SH3PXD2A-AS1 (SH3PXD2A antisense RNA 1)
